Organism: Homo sapiens
Source: DGIdb

Targets (5):
- CD274 (CD274 molecule): binder; ChEMBL, TTD
- PDCD1 (programmed cell death 1): TTD
- TGFB1 (transforming growth factor beta 1): binder; ChEMBL, TTD
- TGFB2 (transforming growth factor beta 2): binder; ChEMBL
- TGFB3 (transforming growth factor beta 3): binder; ChEMBL

Compound: BINTRAFUSP ALFA
